positive regulation of maintenance of mitotic sister chromatid cohesion
Sus scrofa, Gene Ontology annotations

Any process that increases the extent to which the association between sister chromatids of a replicated chromosome is maintained during a mitotic cell cycle.

Identifier: GO:0034184
Parent terms: is a positive regulation of maintenance of sister chromatid cohesion; is a regulation of maintenance of mitotic sister chromatid cohesion
Regulates: positively regulates maintenance of mitotic sister chromatid cohesion
Child terms with annotated genes: positive regulation of maintenance of mitotic sister chromatid cohesion, centromeric (1)
Aspect: biological process
Evidence codes: IEA electronic annotation

Genes annotated directly (3):
- NSMCE2 (NSE2 (MMS21) homolog, SMC5-SMC6 complex SUMO ligase): involved in, IEA
- SLF1 (SMC5-SMC6 complex localization factor 1): involved in, IEA
- SLF2 (SMC5-SMC6 complex localization factor 2): involved in, IEA

Further genes annotated to more specific terms (1):
- BUB1 (BUB1 mitotic checkpoint serine/threonine kinase)
